Category: mRNA functions: processing: deadenylase
Species: Caenorhabditis elegans
Database: WormCat

Genes (2):
- angl-1 (Endonuclease/exonuclease/phosphatase domain-containing protein)
- parn-1 (3'-5' exoribonuclease parn-1)
